Postthrombotic Syndrome
Homo sapiens, DisGeNET, all sources

UMLS: C0277919
Class: Disease or Syndrome

Score below 0.1, mostly text-mined (14):
- F8 (coagulation factor VIII)
- ABO (ABO, alpha 1-3-N-acetylgalactosaminyltransferase and alpha 1-3-galactosyltransferase)
- COX8A (cytochrome c oxidase subunit 8A)
- CRP (C-reactive protein)
- F5 (coagulation factor V)
- F10 (coagulation factor X)
- LEP (leptin)
- SERPINE1 (serpin family E member 1)
- PECAM1 (platelet and endothelial cell adhesion molecule 1)
- ADIPOQ (adiponectin, C1Q and collagen domain containing)
- TLR9 (toll like receptor 9)
- BLOC1S2 (biogenesis of lysosomal organelles complex 1 subunit 2)
- MIR21 (microRNA 21)
- C20orf181 (chromosome 20 putative open reading frame 181)
